# brainstem development

Organism: Canis lupus familiaris
Source: Gene Ontology annotations
Aspect: biological process
Evidence codes: IEA electronic annotation

The progression of the brainstem from its formation to the mature structure. The brainstem is the part of the brain that connects the brain with the spinal cord.

Genes annotated directly (1):
- ATF2 (activating transcription factor 2): involved in, IEA

Identifier: GO:0003360
Parent terms: is a animal gross anatomical part developmental process
